Organism: Rattus norvegicus
Source: miEAA, miRBase Cluster precursor

microRNAs (4):
rno-mir-96 rno-mir-182 rno-mir-183 rno-mir-3553

microRNA set: chr4 57459773 57463677
